# CAMTA1 (calmodulin binding transcription activator 1)

Organism: Homo sapiens
Source: ChEA3 tissue library, muscle
Content: genes co-expressed with the factor in samples of this tissue

Co-expressed genes (300):
ATP5PF, NDUFA12, COX17, ATP5MG, COX14, NDUFB6, ATP5MJ, MICOS10, MRPL57, COA3, KGD4, MRPL21, TMEM14B, LAMTOR5, SELENOK, LCMT1, HIGD2A, MRPL20, NDUFB4, MRPL33, NDUFA2, CISD1, GABARAPL2, UQCC2, NDUFA7,
SDHAF3, TIMM8B, MCEE, DNAJC19, RBX1, COX6C, UQCRQ, SLIRP, C1D, NDUFA6, NDUFAF4, BOLA3, ATP5MK, NDUFC1, UQCR10, METTL5, IMMP1L, PTRHD1, PHPT1, HIKESHI, ENY2, ITGAE, TPRKB, MRPS33, ZCRB1,
RWDD1, VPS29, NDUFC2, PFDN1, POLR2I, LSM3, RNF7, CHCHD1, TMEM126A, TMEM242, COX6B1, ANAPC11, NDUFB2, MRPL45, ACOT13, FMC1, MGST2, UBL5, ZNG1B, MRPL39, MGST3, NDUFS5, PIGP, HDDC2, IFTAP,
SNU13, ROMO1, MRPL40, MRPS17, AMZ2P1, CYSTM1, POLR2F, VCF2, LSM5, MTIF3, OARD1, NDUFAF3, POLR3K, MRPL47, EIF1B, PET100, COXFA4, UQCC5, MTCP1, MRPS18C, APOO, GTF2H5, CDADC1, COA5, SMIM30,
UQCRH, COX4I1, COMMD3, ATP5F1E, MRPL43, NDUFS4, SKP1, MRPL51, PLGRKT, TMEM60, C19orf53, MRPL48, NDUFA3, ATP5MC2, RPS13, RWDD3, RP13-585F24.1, HINT1, COX16, RPP21, NAA38, COX7A2, ATP5F1C, SNRNP27, ATP5PO,
ATP5MF, MRPL44, NDUFB3, AK6, MRPL1, TOMM6, PTS, ATP6V1G1, BLVRA, NDUFA1, PCBD1, BANF1, THOC7, IER3IP1, TRAPPC2B, PSMB6, TMA7, RIDA, SEM1, TIMM9, CWC27, TRAPPC2L, NAA20, TOMM7, RAMAC,
KRT10-AS1, APOOL, GLRX2, GTPBP8, WDR83OS, RP11-34P1.2, RP11-613M5.2, MRPL27, BABAM2, LAGE3, PPID, NDUFA13, IMMP2L, MTRES1, GNG5, CRIPT, ANAPC16, PSMA3, RBIS, TTC1, SLC25A26, RP11-492M23.2, SMUG1, MRPL22, TIMM21,
RP11-175B9.3, MRPS14, MRPS7, MRPL53, RP11-572P18.1, CGRRF1, COX8A, ZCCHC10, ELOB, UQCRB, SDHAF2, RPLP1P6, PIN4, SAP18, SNRPC, NDUFA11, NGDN, RPLP1, UQCC6, TXN2, STX8, SCNM1, PPCS, RP11-587D21.1, EIF3K,
MRPL24, TIMM23, MRPL14, MRPS35, NEUROD2, MIF4GD, NDUFAB1, GGCT, RPS3AP47, OSGEPL1, CIAO2A, COA6, CRADD, UQCR11, RPS15A, PDCL3, SVBP, RPL21P119, GET1, ATP5MC1, RP11-16F15.2, MRPS10, ZNF706, UBE2V2, CCDC167,
NIT2, GTF2A2, PLAAT3, PSMC1P5, ATP5IF1, DPY30, NDUFB8, LRRC69, MRPS18A, RPL6P27, PSMA2, ATP5PD, AC004057.1, KBTBD3, THAP1, SDHAF4, RPL21P120, TMBIM4, HMGN3, TMEM186, ZNF271P, AC092155.1, RP11-30K9.1, DYNLRB1, THYN1,
RP11-25I15.1, RP11-112J1.1, AC006386.1, AC012005.1, RPL34P27, OSER1, DCTN6, NOP10, RP11-203F10.6, TIMM10, SPATA24, MKKS, TECRP1, NKIRAS1, RPL21P10, NACA3P, ARMCX7P, OXSM, RPL3P4, SNAPC5, RP11-692N5.2, RPL21P131, CMC2, RP11-543P15.1, RP11-452N17.1,
RP11-169K16.8, SKIC8, MED4, MED11, ZCWPW2, BRF2, ACP1, RNASEK, RP4-612B18.1, RP3-423B22.5, KRTCAP2, SDHD, HSPE1P4, TATDN3, RPLP1P11, RPP38, RP11-151F5.2, RP11-346C16.4, RPL34P31, MRPL18, CTD-2287O16.1, AC006445.7, BLOC1S1, RPL7P16, C9orf78
